chylomicron assembly
Macaca mulatta, Gene Ontology annotations

The non-covalent aggregation and arrangement of proteins and lipids in the intestine to form a chylomicron.

Identifier: GO:0034378
Parent terms: is a plasma lipoprotein particle assembly
Aspect: biological process
Evidence codes: IEA electronic annotation

Genes annotated directly (1):
- LPCAT3 (lysophosphatidylcholine acyltransferase 3): involved in, IEA
